cellular heat acclimation (GO:0070370)
Mus musculus, miEAA, GO Annotations indirect mature

microRNAs (7):
mmu-miR-541-5p, mmu-miR-3085-3p, mmu-miR-491-5p, mmu-miR-129-2-3p, mmu-miR-3064-5p, mmu-miR-129-1-3p, mmu-miR-1896
